Organism: Rattus norvegicus
Source: Gene Ontology annotations
Aspect: biological process
Evidence codes: ISO sequence orthology

Genes annotated directly (2):
- Hrh2 (histamine receptor H 2): acts upstream of or within, ISO
- Kcnq1 (potassium voltage-gated channel subfamily Q member 1): involved in, ISO

GO term: gastrin-induced gastric acid secretion
The regulated release of gastric acid induced by the interaction of gastrin with its receptor.
Identifier: GO:0001698
Parent terms: is a gastric acid secretion
